# primary ciliary dyskinesia 42

Organism: Rattus norvegicus
Source: Alliance of Genome Resources disease annotations
Evidence codes: IEA electronic annotation

A primary ciliary dyskinesia characterized by severe reduction or absence of multiple motile cilia in respiratory epithelia, onset of respiratory insufficiency soon after birth, recurrent upper and lower respiratory infections, and absence of laterality defects that has material basis in homozygous or compound heterozygous mutation in the MCIDAS gene on chromosome 5q11.2.

Associated genes (1):
- Mcidas (multiciliate differentiation and DNA synthesis associated cell cycle protein): implicated via orthology, IEA based on MCIDAS (Hsa)

Identifier: DOID:0111855
Synonyms: CILD42; MCIDAS-RELATED CONDITION; primary ciliary dyskinesia 42 without situs inversus
Parent terms: is a autosomal recessive disease; is a primary ciliary dyskinesia
